Organism: Rattus norvegicus
Source: miEAA, GO Annotations indirect mature

microRNAs (1):
- rno-miR-101a-3p

microRNA set: ureter morphogenesis (GO:0072197)
